Organism: Homo sapiens
Source: Harmonizome dataset NURSA Protein Complexes
Set type: protein complex
Association: protein-protein complex associations by identification of protein in complex recovered using IP-MS
Measurement: protein complex by immuno-precipitation followed by mass spectrometry

Genes (74):
- FLNA (filamin A)
- EHD2 (EH domain containing 2)
- SMARCE1 (SWI/SNF related BAF chromatin remodeling complex subunit E1)
- RBBP7 (RB binding protein 7, chromatin remodeling factor)
- EIF2S1 (eukaryotic translation initiation factor 2 subunit alpha)
- UBA52 (ubiquitin A-52 residue ribosomal protein fusion product 1)
- ZFYVE26 (zinc finger FYVE-type containing 26)
- SNX8 (sorting nexin 8)
- PGD (phosphogluconate dehydrogenase)
- JAKMIP2 (janus kinase and microtubule interacting protein 2)
- GBF1 (golgi brefeldin A resistant guanine nucleotide exchange factor 1)
- EEF1G (eukaryotic translation elongation factor 1 gamma)
- VIM (vimentin)
- MAML1 (mastermind like transcriptional coactivator 1)
- TUBB4B (tubulin beta 4B class IVb)
- TUBA1C (tubulin alpha 1c)
- NUMA1 (nuclear mitotic apparatus protein 1)
- NACC2 (NACC family member 2)
- PARP4 (poly(ADP-ribose) polymerase family member 4)
- SNRPE (small nuclear ribonucleoprotein polypeptide E)
- H4C1 (H4 clustered histone 1)
- NACC1 (nucleus accumbens associated 1)
- ZNF653 (zinc finger protein 653)
- ACTG2 (actin gamma 2, smooth muscle)
- NOTCH2 (notch receptor 2)
- UBR5 (ubiquitin protein ligase E3 component n-recognin 5)
- OBSCN (obscurin, cytoskeletal calmodulin and titin-interacting RhoGEF)
- RPL11 (ribosomal protein L11)
- RBPJ (recombination signal binding protein for immunoglobulin kappa J region)
- HSPA5 (heat shock protein family A (Hsp70) member 5)
- HSPA6 (heat shock protein family A (Hsp70) member 6)
- FAM120B (family with sequence similarity 120 member B)
- HSP90AA1 (heat shock protein 90 alpha family class A member 1)
- MAD1L1 (mitotic arrest deficient 1 like 1)
- YEATS2 (YEATS domain containing 2)
- NES (nestin)
- COPZ1 (coat protein complex I subunit zeta 1)
- HSPB1 (heat shock protein family B (small) member 1)
- HSP90AB1 (heat shock protein 90 alpha family class B member 1)
- HSPA1B (heat shock protein family A (Hsp70) member 1B)
- IFI16 (interferon gamma inducible protein 16)
- MMRN2 (multimerin 2)
- PCBP2 (poly(rC) binding protein 2)
- TUBB7P (tubulin beta 7 pseudogene)
- C4B (complement C4B (Chido/Rodgers blood group))
- TUBA3E (tubulin alpha 3e)
- SEPTIN2 (septin 2)
- MYL12B (myosin light chain 12B)
- PCBP1 (poly(rC) binding protein 1)
- ARFGAP2 (ARF GTPase activating protein 2)
- TP53BP1 (tumor protein p53 binding protein 1)
- H2BC10 (H2B clustered histone 10)
- EXOSC9 (exosome component 9)
- TUBB6 (tubulin beta 6 class V)
- DDX5 (DEAD-box helicase 5)
- TBL1XR1 (TBL1X/Y related 1)
- EPRS1 (glutamyl-prolyl-tRNA synthetase 1)
- TARDBP (TAR DNA binding protein)
- HSPA8 (heat shock protein family A (Hsp70) member 8)
- TUBB2A (tubulin beta 2A class IIa)
- CEP170 (centrosomal protein 170)
- MVP (major vault protein)
- PABPC5 (poly(A) binding protein cytoplasmic 5)
- TRIP13 (thyroid hormone receptor interactor 13)
- G6PD (glucose-6-phosphate dehydrogenase)
- LYZ (lysozyme)
- EEF1A1 (eukaryotic translation elongation factor 1 alpha 1)
- TUBB (tubulin beta class I)
- KCTD9 (potassium channel tetramerization domain containing 9)
- HSPA2 (heat shock protein family A (Hsp70) member 2)
- LMNA (lamin A/C)
- DSP (desmoplakin)
- UBQLN4 (ubiquilin 4)
- NDRG1 (N-myc downstream regulated 1)

Gene list: BL8292 (NOTCH2)
